# startle response

Organism: Homo sapiens
Source: Gene Ontology annotations
Aspect: biological process
Evidence codes: IEA electronic annotation; IMP mutant phenotype

An action or movement due to the application of a sudden unexpected stimulus.

Genes annotated directly (2):
- GLRA1 (glycine receptor alpha 1): acts upstream of or within, IMP PMID:8298642 | involved in, IMP PMID:11973623; IMP PMID:8298642
- GLRB (glycine receptor beta): involved in, IMP PMID:11929858

Genes annotated directly: involved in, IEA (5):
- UCN (urocortin)
- KCNA1 (potassium voltage-gated channel subfamily A member 1)
- TUBA1A (tubulin alpha 1a)
- CNTNAP2 (contactin associated protein 2)
- NPR2 (natriuretic peptide receptor 2)

Further genes annotated to more specific terms (7):
- ADORA2A (adenosine A2a receptor)
- BACE1 (beta-secretase 1)
- CTNNA2 (catenin alpha 2)
- DRD2 (dopamine receptor D2)
- DRD3 (dopamine receptor D3)
- GRID2 (glutamate ionotropic receptor delta type subunit 2)
- PTEN (phosphatase and tensin homolog)

Identifier: GO:0001964
Parent terms: is a response to external stimulus; is a neuromuscular process
Child terms with annotated genes: prepulse inhibition (8)
